FBXW5 (Homo sapiens): relations recorded in curated interaction databases

FBXW5 interacts with ACACB (BioGRID) [PMID 37689310]; ADAMTSL4 (IntAct/BioGRID) [PMID 25416956, 32296183]; AFG2B (BioGRID) [PMID 33961781]; AIP (BioGRID) [PMID 37689310]; AKAP7 (BioGRID) [PMID 33961781]; AKR7L (BioGRID) [PMID 33961781]; ARHGEF5 (BioGRID) [PMID 33961781]; BAG2 (BioGRID) [PMID 33961781]; BBS1 (BioGRID) [PMID 33961781]; BBS2 (BioGRID) [PMID 33961781]; BMPR1B (BIND) [PMID 15761153]; C1orf94 (BioGRID) [PMID 33961781]; CABP2 (BioGRID) [PMID 33961781]; CACYBP (BioGRID) [PMID 37689310]; CBY1 (BioGRID) [PMID 33961781]; CCT2 (BioGRID) [PMID 33961781, 37689310]; CCT3 (BioGRID) [PMID 33961781]; CCT5 (BioGRID) [PMID 37689310]; CCT6A (BioGRID) [PMID 33961781, 37689310]; CCT6B (BioGRID) [PMID 33961781]; CCT7 (BioGRID) [PMID 33961781]; CDC20 (BioGRID) [PMID 21725316]; CDC42BPG (BioGRID) [PMID 33961781]; CDK20 (BioGRID) [PMID 33961781]; CIMAP1D (IntAct/BioGRID) [PMID 26186194, 28514442, 33961781].
FBXW5 interacts with COPS4 (IntAct/DIP) [PMID 23314863]; CSRP2 (BioGRID) [PMID 37689310]; CUL1 (IntAct/DIP/BioGRID) [PMID 14603323, 21145461, 23314863, 23319600, 25143387, 25515538 and 2 more]; CUL2 (BioGRID) [PMID 33961781]; CUL3 (BioGRID) [PMID 25011449]; CUL4A (BioGRID) [PMID 17079684, 18381890, 22910413, 36688959]; CUL4B (BioGRID) [PMID 33961781]; CUL7 (BioGRID) [PMID 33961781]; CYSRT1 (IntAct/BioGRID) [PMID 32296183]; DCAF10 (BioGRID) [PMID 33961781]; DCAF13 (BioGRID) [PMID 29499938]; DCAF4 (BioGRID) [PMID 30945288]; DDB1 (IntAct/DIP/BioGRID) [PMID 17079684, 18381890, 22910413, 23314863]; DDX19B (BioGRID) [PMID 33961781]; DEFB1 (IntAct/BioGRID) [PMID 28514442, 33961781]; DLC1 (BioGRID) [PMID 24082123]; DNAJA2 (BioGRID) [PMID 33961781]; DNAJC7 (BioGRID) [PMID 37689310]; DSP (BioGRID) [PMID 37689310]; EFEMP2 (IntAct/BioGRID) [PMID 32296183]; EML3 (BioGRID) [PMID 33961781]; EPS8 (IntAct/DIP) [PMID 23314863]; FAM168A (IntAct/BioGRID) [PMID 21516116]; FAM91A1 (BioGRID) [PMID 33961781]; FBLN2 (IntAct/BioGRID) [PMID 32296183].
FBXW5 interacts with FCSK (BioGRID) [PMID 33961781]; FLNA (BioGRID) [PMID 37689310]; FN3KRP (BioGRID) [PMID 37689310]; FOXR1 (IntAct/BioGRID) [PMID 25609649]; GLMN (BioGRID) [PMID 37689310]; GNAZ (BioGRID) [PMID 33961781]; GNB2 (BioGRID) [PMID 33961781]; GPS1 (IntAct/DIP) [PMID 23314863]; GTF3C5 (BioGRID) [PMID 33961781]; HERC1 (BioGRID) [PMID 33961781]; HSP90AA1 (BioGRID) [PMID 22939624]; HSP90AB1 (IntAct) [PMID 22939624]; HSPA8 (BioGRID) [PMID 33961781]; HSPB9 (IntAct/BioGRID) [PMID 26186194, 28514442, 33961781]; IFT122 (BioGRID) [PMID 33961781]; IFT140 (BioGRID) [PMID 33961781]; JMJD4 (BioGRID) [PMID 33961781]; JTB (BIND) [PMID 15070733]; KCMF1 (BioGRID) [PMID 33961781]; KRT31 (IntAct/BioGRID) [PMID 25416956, 32296183]; KRT34 (IntAct/BioGRID) [PMID 32296183]; KRT37 (IntAct/BioGRID) [PMID 32296183]; KRT40 (IntAct/BioGRID) [PMID 25416956]; KRTAP1-3 (IntAct/BioGRID) [PMID 32296183]; KRTAP10-3 (BioGRID) [PMID 25416956].
FBXW5 interacts with KRTAP10-8 (IntAct/BioGRID) [PMID 25416956, 32296183]; KRTAP10-9 (IntAct/BioGRID) [PMID 32296183]; KRTAP12-3 (IntAct/BioGRID) [PMID 32296183]; KRTAP4-1 (IntAct/BioGRID) [PMID 32296183]; KRTAP4-12 (IntAct/BioGRID) [PMID 16189514]; KRTAP6-3 (BioGRID) [PMID 32296183]; KRTAP9-3 (IntAct/BioGRID) [PMID 32296183]; KRTAP9-4 (IntAct/BioGRID) [PMID 25416956]; LATS1 (BioGRID) [PMID 35210431]; LGALS1 (BioGRID) [PMID 37689310]; LINC02872 (BioGRID) [PMID 33961781]; LINC02875 (BioGRID) [PMID 33961781]; MAGED1 (BioGRID) [PMID 33961781]; MAP3K7 (BioGRID) [PMID 19232515, 33962073]; MCCC2 (BioGRID) [PMID 37689310]; MCM5 (BioGRID) [PMID 37689310]; MDFI (IntAct/BioGRID) [PMID 16189514]; MID2 (IntAct/BioGRID) [PMID 32296183]; MTUS2 (IntAct/BioGRID) [PMID 32296183]; MYB (BioGRID) [PMID 22910413]; NABP2 (BioGRID) [PMID 33961781]; NBPF19 (BioGRID) [PMID 32296183]; NDEL1 (IntAct/BioGRID) [PMID 28514442, 33961781]; NEFM (IntAct/BioGRID) [PMID 28514442, 33961781]; NLK (BioGRID) [PMID 18765672].
FBXW5 interacts with NOTCH2NLA (IntAct/BioGRID) [PMID 25416956, 32296183]; NOTCH2NLC (IntAct) [PMID 32296183]; NOXA1 (BioGRID) [PMID 37689310]; NUDC (BioGRID) [PMID 37689310]; NUDCD2 (BioGRID) [PMID 37689310]; NUDCD3 (BioGRID) [PMID 37689310]; NYNRIN (BioGRID) [PMID 37689310]; PC (BioGRID) [PMID 37689310]; PCCA (BioGRID) [PMID 37689310]; PCCB (BioGRID) [PMID 37689310]; PDCL (BioGRID) [PMID 33961781]; PDIA6 (BioGRID) [PMID 37689310]; PEX6 (BioGRID) [PMID 33961781]; PFDN5 (BioGRID) [PMID 37689310]; PFDN6 (BioGRID) [PMID 37689310]; PI4K2B (BioGRID) [PMID 33961781]; PLEKHF2 (IntAct/BioGRID) [PMID 32296183]; PLK4 (BioGRID) [PMID 21725316]; POLD1 (BioGRID) [PMID 33961781]; POLR1B (BioGRID) [PMID 33961781]; PPP2R2A (BioGRID) [PMID 37689310]; PPP3R2 (BioGRID) [PMID 33961781]; PPP5C (BioGRID) [PMID 37689310]; RBX1 (IntAct/DIP/BioGRID) [PMID 23314863, 33504946]; REST (BioGRID) [PMID 18354482].
FBXW5 interacts with RICTOR (BioGRID) [PMID 33961781]; RNF123 (BioGRID) [PMID 33961781]; RPAP1 (BioGRID) [PMID 33961781]; RPS27A (DIP) [PMID 23314863]; S100B (IntAct/BioGRID) [PMID 21516116]; SASS6 (BioGRID) [PMID 21725316]; SAV1 (BioGRID) [PMID 33961781]; SBF1 (BioGRID) [PMID 33961781]; SEC23B (BioGRID) [PMID 30596474]; SKP1 (BIND/IntAct/DIP/BioGRID) [PMID 15070733, 19159283, 20596027, 22388891, 22632967, 23314863 and 9 more]; SMAD1 (BIND) [PMID 15761153]; SRFBP1 (IntAct/BioGRID) [PMID 26186194, 28514442, 33961781]; ST13 (BioGRID) [PMID 37689310]; STXBP2 (BioGRID) [PMID 33961781]; TANGO6 (BioGRID) [PMID 33961781]; TCP1 (BioGRID) [PMID 33961781, 37689310]; TGFBR1 (BIND) [PMID 15761153]; TNFAIP8L1 (BioGRID) [PMID 24372178, 24444419]; TRIM27 (IntAct/BioGRID) [PMID 25416956, 32296183]; TRIM32 (BioGRID) [PMID 33961781]; TSC1 (BioGRID) [PMID 18381890]; TSC2 (BioGRID) [PMID 18381890, 24372178]; TSNAXIP1 (IntAct/BioGRID) [PMID 28514442, 33961781]; TTC4 (BioGRID) [PMID 37689310]; TUBA1A (BioGRID) [PMID 33961781].
FBXW5 interacts with TUBA1C (BioGRID) [PMID 33961781]; TUBA4A (BioGRID) [PMID 33961781]; TUBB (BioGRID) [PMID 33961781]; TUBB3 (BioGRID) [PMID 33961781]; TUBB4A (BioGRID) [PMID 33961781]; TUBB8 (BioGRID) [PMID 33961781]; TUBGCP6 (BioGRID) [PMID 33961781]; TXNDC9 (BioGRID) [PMID 33961781]; UBA52 (DIP) [PMID 23314863]; UBAC1 (BioGRID) [PMID 33961781]; UBB (DIP) [PMID 23314863]; UBC (IntAct/DIP) [PMID 23314863]; UBE2R2 (IntAct/BioGRID) [PMID 21900206]; UBR4 (BioGRID) [PMID 33961781]; UBR5 (BioGRID) [PMID 33961781]; VPS13C (BioGRID) [PMID 37689310]; VPS16 (BioGRID) [PMID 33961781]; VWC2 (IntAct/BioGRID) [PMID 32296183]; WASHC4 (BioGRID) [PMID 33961781]; WDR11 (BioGRID) [PMID 33961781]; WDR20 (IntAct/BioGRID) [PMID 19615732, 28514442, 33961781]; WDR59 (BioGRID) [PMID 33961781]; WDTC1 (BioGRID) [PMID 33961781]; XPO1 (BioGRID) [PMID 26673895]; ZNF704 (IntAct/BioGRID) [PMID 28514442].
FBXW5 interacts with ZNFX1 (BioGRID) [PMID 33961781]; ZNG1C (BioGRID) [PMID 33961781]; ZNRF1 (IntAct/BioGRID) [PMID 26186194, 28514442, 33961781]; ZYG11B (BioGRID) [PMID 33961781].
FBXW5 is in a complex with CUL1 (IntAct) [PMID 14681455, 15520277, 21725316, 34368969, 34445249, 35414786]; RBX1 (IntAct) [PMID 14681455, 15520277, 21725316, 34368969, 34445249, 35414786]; SKP1 (IntAct) [PMID 14681455, 15520277, 21725316, 34368969, 34445249, 35414786].